Organism: Homo sapiens
Source: miEAA, miRPathDB Reactome mature

microRNAs (9):
hsa-miR-126-3p, hsa-miR-138-5p, hsa-miR-140-5p, hsa-miR-143-3p, hsa-miR-145-5p, hsa-miR-203a-5p, hsa-miR-29b-3p, hsa-miR-29c-3p, hsa-miR-451a

microRNA set: Degradation of the extracellular matrix
